WDR1 (Homo sapiens): relations recorded in curated interaction databases

WDR1 interacts with ABCE1 (BioGRID) [PMID 25659154]; ACE2 (BioGRID) [PMID 36057605]; ACTB (IntAct/BioGRID) [PMID 30021884, 35271311]; ACTC1 (BioGRID) [PMID 30890647]; ACTG1 (BioGRID) [PMID 35271311]; ADSS2 (BioGRID) [PMID 22863883, 27684187]; AGR2 (BioGRID) [PMID 30575818]; AHCY (IntAct) [PMID 28877994]; AKT3 (IntAct/BioGRID) [PMID 30833792]; AMBRA1 (BioGRID) [PMID 25499913]; ANLN (IntAct/BioGRID) [PMID 26496610, 31586073]; APEX1 (BioGRID) [PMID 28986522]; ARHGAP24 (BioGRID) [PMID 36168627]; ATP6AP2 (BioGRID) [PMID 26344197]; ATRX (IntAct/BioGRID) [PMID 28514442, 33961781]; BAG3 (BioGRID) [PMID 23824909]; BAP1 (BioGRID) [PMID 35446349]; BIRC2 (IntAct/BioGRID) [PMID 23524849]; BIRC3 (IntAct/BioGRID) [PMID 23524849]; BMI1 (IntAct) [PMID 34316702]; BRD4 (BioGRID) [PMID 32416067]; BSG (BioGRID) [PMID 34709727]; C11orf54 (BioGRID) [PMID 26344197]; C11orf58 (BioGRID) [PMID 22863883]; C9orf78 (BioGRID) [PMID 35241646].
WDR1 interacts with CALR (BioGRID) [PMID 26344197]; CANX (IntAct/BioGRID) [PMID 29568061]; CAPZA2 (IntAct/BioGRID) [PMID 26496610]; CAPZB (BioGRID) [PMID 35271311]; CARD11 (HPRD) [PMID 17293856]; CBX3 (BioGRID) [PMID 22863883]; CDK2 (BioGRID) [PMID 21319273]; CEP63 (IntAct) [PMID 35709258]; CFH (BioGRID) [PMID 34943047]; CFL1 (BioGRID/HPRD) [PMID 10366597, 26344197]; CFL2 (BioGRID) [PMID 26344197]; CFTR (IntAct) [PMID 31324722]; CHMP4B (BioGRID) [PMID 31586073]; CHMP4C (BioGRID) [PMID 31586073]; CIT (BioGRID) [PMID 31586073]; CLEC4D (BioGRID) [PMID 34709727]; CLEC4E (BioGRID) [PMID 34709727]; CSNK2B (IntAct/BioGRID) [PMID 21900206]; CTBP1 (BioGRID) [PMID 26344197]; CTH (BioGRID) [PMID 26344197]; CTNNB1 (BioGRID) [PMID 32601462]; CTSB (BioGRID) [PMID 34709727]; CTSL (BioGRID) [PMID 34709727]; CTSS (BioGRID) [PMID 34709727]; CTTN (IntAct/BioGRID) [PMID 28877994, 35271311].
WDR1 interacts with CUL3 (BioGRID) [PMID 25011449]; CUL7 (BioGRID) [PMID 31343991]; DAPK1 (IntAct/BioGRID) [PMID 32707033]; DBN1 (IntAct/BioGRID) [PMID 26496610]; DDX39B (BioGRID) [PMID 35973989]; DIS3 (BioGRID) [PMID 22939629]; DPP4 (BioGRID) [PMID 34709727]; DSTN (BioGRID) [PMID 26344197]; DUSP28 (BioGRID) [PMID 28675297]; ECT2 (BioGRID) [PMID 31586073]; EIF5A (BioGRID) [PMID 22863883]; ENO1 (BioGRID) [PMID 26344197]; ENO2 (BioGRID) [PMID 26344197]; EZH2 (BioGRID) [PMID 36517590]; EZR (BioGRID) [PMID 26344197]; FARSA (BioGRID) [PMID 35831314]; FBXW7 (BioGRID) [PMID 36159747]; FLNA (IntAct/BioGRID) [PMID 26496610]; FOS (IntAct/BioGRID) [PMID 35140242]; FOXC1 (BioGRID) [PMID 34551306]; GALE (BioGRID) [PMID 26344197]; GGCT (BioGRID) [PMID 26344197]; GMPPB (BioGRID) [PMID 26344197]; GOT1 (BioGRID) [PMID 26344197]; GPI (BioGRID) [PMID 26344197].
WDR1 interacts with GRB2 (IntAct/BioGRID) [PMID 12577067, 18230642, 18624398]; GRK2 (BioGRID) [PMID 35831314]; GSTO2 (BioGRID) [PMID 26344197]; HASPIN (IntAct/BioGRID) [PMID 32707033]; HDAC6 (BioGRID) [PMID 35676659]; HK1 (BioGRID) [PMID 31536960]; HSPA1A (BioGRID) [PMID 32687490]; HSPA1B (BioGRID) [PMID 32687490]; HSPA7 (BioGRID) [PMID 32687490]; HSPA8 (BioGRID) [PMID 32687490]; HSPB2 (IntAct/BioGRID) [PMID 26465331]; HSPE1 (BioGRID) [PMID 22863883, 26344197]; IFI30 (BioGRID) [PMID 26344197]; IFITM1 (BioGRID) [PMID 34709727]; IFITM3 (BioGRID) [PMID 34709727]; IQGAP1 (IntAct/BioGRID) [PMID 26496610]; ISG15 (BioGRID) [PMID 16009940]; ITPA (BioGRID) [PMID 26344197]; KCNJ15 (IntAct) [PMID 31585087]; KEAP1 (BioGRID) [PMID 23382044]; KIF14 (BioGRID) [PMID 31586073]; KIF20A (BioGRID) [PMID 31586073]; LACTB2 (BioGRID) [PMID 26344197]; LDHA (BioGRID) [PMID 26344197]; LDHAL6A (BioGRID) [PMID 26344197].
WDR1 interacts with LDHAL6B (BioGRID) [PMID 26344197]; LDHB (BioGRID) [PMID 26344197]; LDHC (BioGRID) [PMID 26344197]; LIMA1 (IntAct/BioGRID) [PMID 26496610]; LOXL2 (BioGRID) [PMID 31409639]; MAB21L2 (IntAct/BioGRID) [PMID 30833792]; MAGEA3 (BioGRID) [PMID 31267705]; MAP3K7 (BioGRID) [PMID 32268115]; MAPK14 (BioGRID) [PMID 22863883]; MAPRE1 (IntAct/BioGRID) [PMID 26496610]; MAPT (IntAct) [PMID 32812023, 35063084]; MIPEP (BioGRID) [PMID 35831314]; MOB4 (BioGRID) [PMID 37536630]; MOV10 (BioGRID) [PMID 22658674]; MSI2 (BioGRID) [PMID 26344197]; MSN (BioGRID) [PMID 26344197]; MVD (BioGRID) [PMID 22863883]; MYC (BioGRID) [PMID 29467282, 35013218]; MYH9 (IntAct/BioGRID) [PMID 26496610]; MYO18A (IntAct/BioGRID) [PMID 26496610]; MYO19 (IntAct/BioGRID) [PMID 26496610]; MYO1C (IntAct/BioGRID) [PMID 26496610]; NAA40 (BioGRID) [PMID 33916271]; NAGK (BioGRID) [PMID 22863883]; NAPA (IntAct) [PMID 28877994].
WDR1 interacts with NAPG (IntAct) [PMID 28877994]; NDN (IntAct/BioGRID) [PMID 32529326]; NME1 (BioGRID) [PMID 22863883]; NME2 (BioGRID) [PMID 26344197]; NTRK1 (BioGRID) [PMID 25921289]; NUP107 (IntAct/BioGRID) [PMID 26496610]; NUPR1 (BioGRID) [PMID 32780723]; NXF1 (BioGRID) [PMID 22658674]; OXCT1 (BioGRID) [PMID 22863883]; PABPC4 (BioGRID) [PMID 26344197]; PCBD1 (BioGRID) [PMID 26344197]; PHGDH (IntAct) [PMID 28877994]; PIK3CA (IntAct) [PMID 34591642]; PIM3 (IntAct/BioGRID) [PMID 32707033]; PLEKHA4 (BioGRID) [PMID 31091453]; PLEKHA7 (IntAct) [PMID 28877994]; PLK4 (BioGRID) [PMID 27872092]; POTEE (IntAct/BioGRID) [PMID 28514442, 33961781]; PPIH (BioGRID) [PMID 26344197]; PPME1 (BioGRID) [PMID 26499835]; PPP1CB (IntAct/BioGRID) [PMID 26496610]; PRC1 (BioGRID) [PMID 31586073]; PRDX6 (BioGRID) [PMID 26344197]; PRKN (BioGRID) [PMID 35256949, 35509820]; PRMT1 (BioGRID) [PMID 34728620].
WDR1 interacts with PSMG4 (BioGRID) [PMID 26344197]; PTMS (BioGRID) [PMID 22863883]; RBBP7 (BioGRID) [PMID 22863883]; RBM39 (BioGRID) [PMID 28302793]; RGN (BioGRID) [PMID 26344197]; RHOBTB2 (BioGRID) [PMID 31871319]; RHOD (BioGRID) [PMID 31871319]; RHOV (BioGRID) [PMID 31871319]; RIGI (BioGRID) [PMID 32513696]; RNF4 (BioGRID) [PMID 29180619]; RPN1 (IntAct) [PMID 28877994]; RPRD1B (IntAct) [PMID 28877994]; RPSA (IntAct) [PMID 28877994]; RRBP1 (IntAct) [PMID 28877994]; RSPRY1 (IntAct) [PMID 28877994]; SAFB (IntAct) [PMID 28877994]; SAR1B (BioGRID) [PMID 35271311]; SCLY (BioGRID) [PMID 26344197]; SDC4 (IntAct) [PMID 28877994]; SEC13 (IntAct) [PMID 28877994]; SEC23A (IntAct) [PMID 28877994]; SEC23B (IntAct) [PMID 28877994]; SEC24C (IntAct) [PMID 28877994]; SEH1L (IntAct) [PMID 28877994]; SEMA7A (IntAct) [PMID 28877994].
WDR1 interacts with SEPHS1 (IntAct) [PMID 28877994]; SEPTIN2 (IntAct) [PMID 28877994]; SEPTIN7 (IntAct) [PMID 28877994]; SERPINH1 (IntAct) [PMID 28877994]; SET (IntAct) [PMID 28877994]; SETD1A (IntAct) [PMID 28877994]; SF1 (IntAct) [PMID 28877994]; SFPQ (IntAct) [PMID 28877994]; SGF29 (IntAct) [PMID 28877994]; SGTA (IntAct) [PMID 28877994]; SH3BGRL (IntAct/BioGRID) [PMID 31980649]; SH3GL1 (IntAct) [PMID 28877994]; SH3KBP1 (IntAct) [PMID 28877994]; SHKBP1 (IntAct) [PMID 28877994]; SIPA1L3 (IntAct) [PMID 28877994]; SKIC2 (BIND/IntAct/BioGRID/HPRD) [PMID 15231747]; SLBP (IntAct) [PMID 28877994]; SMN1 (IntAct) [PMID 28877994]; SMN2 (IntAct) [PMID 28877994]; SMTN (IntAct) [PMID 28877994]; SNRNP70 (IntAct) [PMID 28877994]; SNW1 (IntAct) [PMID 28877994]; SNX9 (IntAct) [PMID 28877994]; SORBS1 (IntAct) [PMID 28877994]; SORBS2 (IntAct) [PMID 28877994].
WDR1 interacts with SOX2 (BioGRID) [PMID 34732716]; SPINT1 (IntAct) [PMID 28877994]; SPTAN1 (IntAct) [PMID 28877994]; SPTBN1 (IntAct) [PMID 28877994]; SQSTM1 (IntAct) [PMID 28877994]; SRC (IntAct) [PMID 28877994]; SRPK1 (IntAct) [PMID 23602568]; SRRM2 (IntAct) [PMID 28877994]; SRRT (IntAct) [PMID 28877994]; SSR1 (IntAct) [PMID 28877994]; STAT1 (IntAct/BioGRID) [PMID 35140242]; STOML2 (IntAct) [PMID 28877994]; STON2 (IntAct) [PMID 28877994]; SYNJ2BP (BioGRID) [PMID 31536960]; SYNPO (IntAct/BioGRID) [PMID 26496610]; SYVN1 (IntAct/BioGRID) [PMID 31477895]; TALDO1 (BioGRID) [PMID 22863883]; TBCK (IntAct/BioGRID) [PMID 32707033]; TEX101 (IntAct/BioGRID) [PMID 30097533]; TFRC (BioGRID) [PMID 34709727]; THOP1 (BioGRID) [PMID 22863883]; TKT (BioGRID) [PMID 26344197]; TMPRSS4 (BioGRID) [PMID 34709727]; TNFRSF10D (IntAct) [PMID 17353931]; TOP3B (BioGRID) [PMID 34709727].
WDR1 interacts with TP53 (IntAct/BioGRID) [PMID 32807901, 34591612]; TRIM25 (BioGRID) [PMID 29117863]; TRIM28 (BioGRID) [PMID 29955894]; TRIM67 (BioGRID) [PMID 36215168]; TXN (BioGRID) [PMID 22939629]; TXNDC17 (BioGRID) [PMID 22939629]; TYMS (BioGRID) [PMID 22939629]; U2AF2 (BioGRID) [PMID 26641092]; UAP1 (BioGRID) [PMID 26344197]; UAP1L1 (BioGRID) [PMID 26344197]; UBE2D1 (BioGRID) [PMID 22939629]; UBE2K (BioGRID) [PMID 22939629]; UBQLN1 (BioGRID) [PMID 35831314]; USP14 (BioGRID) [PMID 30425250]; USP7 (IntAct/BioGRID) [PMID 26496610, 32601462]; VAV1 (IntAct/BioGRID) [PMID 32203420]; VCP (BioGRID) [PMID 35562734]; VMP1 (IntAct/BioGRID) [PMID 30833792]; YAP1 (BioGRID) [PMID 25796446]; ZBTB18 (IntAct) [PMID 35800763]; ZRANB1 (BioGRID) [PMID 35944360].